# Distal Symphalangism

Organism: Homo sapiens
Source: Rat Genome Database disease ontology annotations
Evidence codes: IAGP association of genotype and phenotype

Genes annotated directly (1):
- ROR2 (ROR family WNT receptor 2): IAGP from ClinVar PMID:24932600

Further genes annotated to more specific terms (2):
GDF5, NOG

Identifier: DOID:9001951
Parent terms: is a ankylosis; is a Congenital Foot Deformities; is a Congenital Hand Deformities
Child terms with annotated genes: multiple synostoses syndrome 1 (2)
